# 15788660-Table2

Organism: Homo sapiens
Source: Harmonizome dataset GeneSigDB Published Gene Signatures
Set type: PubMedID
Association: gene-PubMedID associations by PubMedID of publication reporting gene signature
Measurement: association by data aggregation

Genes (14):
PRPF31, SF3A3, ID4, PRKCH, CC2D1A, FARP1, BTN3A3, SLC49A3, HEXIM1, MSL1, OSGIN2, ZNF200, RSL24D1, PTPRS

Study: PMID:15788660
Link: http://genesigdb.org/genesigdb/signaturedetail.jsp?signatureId=15788660-Table2
